microRNA set: negative regulation of AIM2 inflammasome complex assembly (GO:0140972)
Species: Mus musculus
Database: miEAA, GO Annotations indirect mature

microRNAs (8):
- mmu-miR-185-5p
- mmu-miR-186-5p
- mmu-miR-1943-5p
- mmu-miR-3473a
- mmu-miR-369-5p
- mmu-miR-511-3p
- mmu-miR-741-3p
- mmu-miR-882
